Organism: Homo sapiens
Source: DSigDB
Evidence: PubChem bioassay activity

Targets (1):
- GMNN (geminin DNA replication inhibitor): Potency 23.715 uM

Compound: Pentetic acid
